GO term: dopaminergic neuron differentiation
Species: Bos taurus
Database: Gene Ontology annotations
Description: The process in which a neuroblast acquires the specialized structural and functional features of a dopaminergic neuron, a neuron that secretes dopamine.
Identifier: GO:0071542
Parent terms: is a neuron differentiation
Child terms with annotated genes: midbrain dopaminergic neuron differentiation (4)
Aspect: biological process
Evidence codes: IBA biological aspect of ancestor; IEA electronic annotation; ISS sequence or structural similarity

Genes annotated directly (3):
- NR4A2 (nuclear receptor subfamily 4 group A member 2): involved in, ISS; IBA
- CDNF (cerebral dopamine neurotrophic factor): involved in, IBA
- MANF (mesencephalic astrocyte derived neurotrophic factor): involved in, IBA

Genes annotated directly: involved in, IEA (8):
WNT1, A0AAF6ZDH4, LRP6, FOXA2, WNT5A, LMX1A, PITX3, PHOX2B

Further genes annotated to more specific terms (2):
RAC1, WNT2
